ESRRA (estrogen related receptor alpha)
Homo sapiens, ChEA3 tissue library, innate immunity

Content: genes co-expressed with the factor in samples of this tissue

Co-expressed genes (300):
FERMT3, TMEM250, PGAP6, PDXK, MOGS, SPI1, KIF1C, NELFB, NIBAN2, CORO1B, PFN1, CFL1, LRFN4, SLC4A2, GAS2L1, HPS6, ARPC1B, KIAA2013, ANXA11, CHPF2, SLC52A2, GSN, TOR4A, FLII, GNB2,
MAP3K11, WDR81, CD151, SLC27A4, PLIN3, PPM1M, SPR, PPP1R12C, ARPC4, TPRN, TWF2, TMEM259, PHETA1, KLF16, C8orf82, NAGPA, TMEM129, PLCB3, COLGALT1, RNPEPL1, TSC22D4, ATP6AP1, SLC8B1, MYO1C, SMARCD2,
CTSZ, SNX12, IMPDH1, DCAF15, PIEZO1, FBXW5, GNAI2, CTNS, CLCN7, ADCK2, CD81, KIAA0930, RNPEP, ITPK1, CCNQ, GGA1, SH3BP1, DPP9, TRAPPC14, ANXA2, CAPNS1, EML3, M6PR, IPO13, SETD3,
PWWP2B, ZBTB47, PLEKHO2, DUS1L, ILRUN, CLUH, PCYT1A, SLC10A3, TPRG1L, DEF8, PI4K2A, MAPKAPK3, PACSIN2, ARAP1, CDC37, TMEM102, CTDNEP1, C8orf58, APOBR, TRAF7, TAF6L, EFHD2, FHOD1, BAX, ALDH16A1,
RALY, BTBD6, PHETA2, MGAT1, MAP7D1, MAN2B1, ATOSB, CEBPA, RNH1, TRAPPC12, DOK1, LIMK1, EHBP1L1, DNAJC5, SLC16A3, SNX8, ZNF768, TMEM150A, TMED9, PGP, FADD, GMIP, SLC39A13, DNM2, SLC66A2,
FBXL6, AP2M1, VAC14, PYCR2, TMEM127, WDR1, RAB1B, SUMO3, RAB35, RXRA, STXBP2, CLPTM1L, UBAC1, CSNK1G2, UNC13D, CDIPT, INO80E, ATP6V0E1, PTGES2, UAP1L1, SREBF1, HPS1, PNPLA6, CSRP1, VASP,
ARRB2, HMGXB3, AP2A1, CERS2, TCIRG1, MBD3, CTDSP1, LGALS1, C2CD2L, CPT2, SLC66A1, APH1A, OPLAH, MAP1S, BCKDK, TRIM65, SLC49A3, UBTD1, TMEM203, PIP4P1, BCAP31, PHF23, PITPNA, GPX1, SLC15A3,
ZBTB7B, SSH3, ACADS, RAB5IF, CHFR, TAOK2, SPNS1, WIPI2, KDM8, PTPA, NACC1, LTBR, CMTM3, PLD2, ZNF646, POLD1, FAM78A, ZDHHC7, HDAC10, EMC10, FURIN, SPG21, CPTP, UPF1, ADAM15,
VPS37C, KCNK13, BRI3, CAMK1, CAMTA2, CAPG, FUCA2, DLST, GET3, INF2, WDR37, ZNF787, PARVB, WBP2, GALE, KCTD17, ACTR1A, RAB5C, TUBA1C, BAHD1, ITGB2, SLC38A10, MGAT4B, SIRPA, CMTM8,
VPS18, MEPCE, ZFYVE19, PCNX3, ARPC2, INPPL1, ABCF3, NECAP2, CENPBD1P, TUBGCP2, SLC39A1, EMILIN2, DGKQ, PLXND1, FMNL1, DNASE1L1, HOMEZ, ABHD17A, MYO1F, CD53, SIPA1, TALDO1, UBE2M, STK32C, SLC12A9,
SPINT1, TOLLIP, SNAPC2, IKBKG, PHAF1, NCLN, AUP1, CARD9, HM13, SMG5, ABCC3, AC012358.4, MLX, SCAMP2, ATP6V0B, MRPL34, MVP, PLEKHB2, RTEL1, PIP5K1C, ZNF837, TFE3, TRPV2, GAK, MTMR14,
ZNF710, NEU1, ANAPC2, EME2, HSF1, AIFM1, SFXN3, PHRF1, ZBTB45, ARRB1, PACC1, BRICD5, CENPB, FNDC10, CLN6, TEX261, PITPNM1, SLC3A2, G6PD, SHARPIN, CAPN1, MYDGF, IFNGR2, RAPGEF1, AGPAT3
